# negative regulation of L-glutamate import across plasma membrane

Organism: Rattus norvegicus
Source: Gene Ontology annotations
Aspect: biological process
Evidence codes: IDA direct assay; ISO sequence orthology; ISS sequence or structural similarity

Any process that stops, prevents or reduces the frequency, rate or extent of L-glutamate import into a cell.

Genes annotated directly (2):
- Arl6ip5 (ARF like GTPase 6 interacting protein 5): involved in, ISS; ISO
- Tnf (tumor necrosis factor): involved in, IDA PMID:15713255

Identifier: GO:0002037
Synonyms: down regulation of L-glutamate import; down-regulation of L-glutamate import; downregulation of L-glutamate import
Parent terms: is a regulation of L-glutamate import across plasma membrane; is a negative regulation of organic acid transport; is a negative regulation of transmembrane transport; is a negative regulation of amino acid transport
Regulates: negatively regulates L-glutamate import across plasma membrane
